# TF downregulated by TCDD treatment in rCV region of liver in rats at 1000 ng/kg/day

Organism: Homo sapiens
Source: Enrichr library Enrichr Users Contributed Lists 2020
Set type: gene lists contributed by users
Resource: https://maayanlab.cloud/Enrichr

Genes (34):
- ARNT (aryl hydrocarbon receptor nuclear translocator)
- ASCL1 (achaete-scute family bHLH transcription factor 1)
- BCL6B (BCL6B transcription repressor)
- BHLHE40 (basic helix-loop-helix family member e40)
- CREB3L2 (cAMP responsive element binding protein 3 like 2)
- CREB3L3 (cAMP responsive element binding protein 3 like 3)
- CREM (cAMP responsive element modulator)
- CUX2 (cut like homeobox 2)
- ESR1 (estrogen receptor 1)
- ETV1 (ETS variant transcription factor 1)
- ETV6 (ETS variant transcription factor 6)
- FOXN3 (forkhead box N3)
- HNF1A (HNF1 homeobox A)
- HOMEZ (homeobox and leucine zipper encoding)
- IRX1 (iroquois homeobox 1)
- KLF10 (KLF transcription factor 10)
- MAF (MAF bZIP transcription factor)
- MAFB (MAF bZIP transcription factor B)
- MLXIPL (MLX interacting protein like)
- NFIB (nuclear factor I B)
- NFIX (nuclear factor I X)
- NR1H4 (nuclear receptor subfamily 1 group H member 4)
- NR3C1 (nuclear receptor subfamily 3 group C member 1)
- ONECUT1 (one cut homeobox 1)
- PPARD (peroxisome proliferator activated receptor delta)
- PPARG (peroxisome proliferator activated receptor gamma)
- RARB (retinoic acid receptor beta)
- SOX6 (SRY-box transcription factor 6)
- SREBF1 (sterol regulatory element binding transcription factor 1)
- SREBF2 (sterol regulatory element binding transcription factor 2)
- SUB1 (SUB1 regulator of transcription)
- TCF7L1 (transcription factor 7 like 1)
- TSC22D1 (TSC22 domain family member 1)
- ZNF395 (zinc finger protein 395)
